Set: abnormal hair whorl
Species: Homo sapiens
Database: Harmonizome dataset HPO Gene-Disease Associations
Description: An abnormal hair whorl (that is, a patch of hair growing in the opposite direction of the rest of the hair). (Human Phenotype Ontology, HP_0010721)
Link: http://compbio.charite.de/hpoweb/showterm?id=HP:0010721
Set type: phenotype
Association: gene-phenotype associations by mapping disease genes to disease phenotypes
Measurement: association by data aggregation

Genes (8):
- CREBBP (CREB binding lysine acetyltransferase)
- MED12 (mediator complex subunit 12)
- NDN (necdin, MAGE family member)
- SNRPN (small nuclear ribonucleoprotein polypeptide N)
- STAMBP (STAM binding protein)
- UBE2A (ubiquitin conjugating enzyme E2 A)
- UBR1 (ubiquitin protein ligase E3 component n-recognin 1)
- WRN (WRN RecQ like helicase)
